GO0048666 neuron development
Rattus norvegicus, miEAA, miRWalk GO mature

microRNAs (2):
rno-miR-145-5p, rno-miR-494-3p
